Organism: Mus musculus
Source: miEAA, miRWalk GO mature

microRNAs (2):
mmu-miR-149-5p, mmu-miR-17-5p

microRNA set: GO0050810 regulation of steroid biosynthetic process
